# Tick-Borne Diseases

Organism: Homo sapiens
Source: Rat Genome Database disease ontology annotations
Evidence codes: EXP inferred from experiment

Bacterial, viral, or parasitic diseases transmitted to humans and animals by the bite of infected ticks. The families Ixodidae and Argasidae contain many bloodsucking species that are important pests of man and domestic birds and mammals and probably exceed all other arthropods in the number and variety of disease agents they transmit. Many of the tick-borne diseases are zoonotic.

Genes annotated directly (1):
- RAPGEF3 (Rap guanine nucleotide exchange factor 3): EXP from CTD PMID:24218580

Further genes annotated to more specific terms (17):
C3, CCL2, CCL20, CD40, CD40LG, CFB, CXCL10, CXCL8, CXCL9, CXCR2, IFNA1, IFNA17, IL1B, MIR146A, NOD2, PECAM1, PLAUR

Identifier: DOID:9002098
Synonyms: Tick-Borne Disease; Tick-Borne Infection; Tick Borne Infections
Parent terms: is a parasitic protozoa infectious disease; is a Arbovirus Infections; is a Gram-Negative Bacterial Infections
Child terms with annotated genes: tick-borne encephalitis (2); spotted fever (4); Lyme disease (10); Crimean-Congo hemorrhagic fever (2); babesiosis (1)
